# gga-miR-1769-5p

Organism: Gallus gallus
Source: miRDB v6.0
Method: targets predicted by MirTarget, scored from 50 to 100; a score above 80 is most likely real

Predicted targets, score 80 to 90 (58):
CSF2RB, CLUL1, ORC5, CEP135, NUDCD2, CYP2W1, LOC107049174, ERN1, RAB31, CHST9, PHF6, PRMT1, NAT8L, NEK7, APP, ATXN7L1, LOC421506, ZDHHC17, INSIG2, SFMBT1, PCYT1B, VSNL1, UBE2R2L, SEC63, SLC30A9,
LRRC8C, FRMPD4, CBX3, ARK2N, INSYN2B, AZI2, SLC25A3, BORA, GCM1, CSDE1, PRKCA, LOC101749641, XKR6, NKTR, PENK, CCDC148, NOC3L, MBLAC2, KATNAL1, CDK17, PGS1, ATG4A, H2AC33, DNAJC30, SLC14A2,
SLAIN1, EGR1, PARK2, L3MBTL4, MAP2K3, KIF16B, GOLPH3, SLC26A9

Predicted targets, score 90 to 100 (23):
- ARF4 (ADP ribosylation factor 4)
- BIN1 (bridging integrator 1)
- C5orf22 (C5orf22)
- CEP85L (centrosomal protein 85 like)
- CHMP2B (charged multivesicular body protein 2B)
- COL12A1 (collagen type XII alpha 1 chain)
- GALNT7 (polypeptide N-acetylgalactosaminyltransferase 7)
- HACD2 (3-hydroxyacyl-CoA dehydratase 2)
- HJURP (Holliday junction recognition protein)
- MBNL1 (muscleblind like splicing regulator 1)
- NAGPA (N-acetylglucosamine-1-phosphodiester alpha-N-acetylglucosaminidase)
- PDHA2 (pyruvate dehydrogenase (lipoamide) alpha 2)
- PLEKHF2 (pleckstrin homology and FYVE domain containing 2)
- PPP2R3A (protein phosphatase 2 regulatory subunit B''alpha)
- RAB1B (RAB1B, member RAS oncogene family)
- RNF180 (ring finger protein 180)
- SH3PXD2A (SH3 and PX domains 2A)
- SLC46A1 (solute carrier family 46 member 1)
- SNCAIP (synuclein alpha interacting protein)
- SRP68 (signal recognition particle 68)
- STAG2 (stromal antigen 2)
- SYS1 (SYS1, golgi trafficking protein)
- ZNF704 (zinc finger protein 704)

Transcript models since retired from RefSeq, score 80 or more (53):
- XM_004939076
- XM_004942264
- XM_004949695
- XM_015273860
- XM_015273863
- XM_015273871
- XM_015275780
- XM_015276139
- XM_015276140
- XM_015276141
- XM_015276143
- XM_015276144
- XM_015276145
- XM_015276148
- XM_015276149
- XM_015277279
- XM_015278205
- XM_015278901
- XM_015279888
- XM_015280412
- XM_015280823
- XM_015281144
- XM_015281146
- XM_015281788
- XM_015283959
- XM_015283960
- XM_015283962
- XM_015284398
- XM_015284485
- XM_015284823
- XM_015286694
- XM_015287285
- XM_015288859
- XM_015288860
- XM_015289803
- XM_015289804
- XM_015289805
- XM_015289809
- XM_015289811
- XM_015289812
- XM_015289813
- XM_015289814
- XM_015289818
- XM_015289941
- XM_015289957
- XM_015292761
- XM_015294406
- XM_015294726
- XM_015295900
- XM_015296247
- XM_015298388
- XM_015301090
- XM_418494
